NONHSAG044285
Homo sapiens, miEAA, NPInter mature

microRNAs (2):
hsa-miR-490-3p, hsa-miR-493-5p
